telomere organization
Canis lupus familiaris, Gene Ontology annotations

A process that is carried out at the cellular level which results in the assembly, arrangement of constituent parts, or disassembly of telomeres, terminal regions of a linear chromosome that include the telomeric DNA repeats and associated proteins.

Identifier: GO:0032200
Synonyms: chromosome organization, telomeric; organization of chromosome, telomeric region; telomere organisation
Parent terms: is a chromosome organization
Child terms with annotated genes: telomere maintenance (63); telomere assembly (3)
Aspect: biological process
Evidence codes: IEA electronic annotation

Genes annotated directly (1):
- ZNF524 (zinc finger protein 524): involved in, IEA

Further genes annotated to more specific terms (63):
A0A8I3NG29 ACD ACTR8 ATM ATR BLM CDK2 CTC1 DCLRE1B DCLRE1C DKC1 DNA2 DSP ERCC1 ERCC4 HMBOX1 HUS1 INO80 INO80C INO80D LOC119877459 LRRC34 LTO1 MRE11 MUS81
NBN NFRKB NHP2 PCNA PIF1 POT1 PRKDC RAD50 RAD51 RAD51C RAD51D RAD52 RECQL4 RIF1 RTEL1 RUVBL1 RUVBL2 SLX1A SLX4 SP100 STN1 TEP1 TERF1 TERF2 TERF2IP
TERT TFPT TINF2 UPF1 WRAP53 WRN XRCC1 XRCC3 XRCC5 XRCC6 YY1 ZNF365 ZNF827
